# TNFSF8

Organism: Homo sapiens
Source: Enrichr library BioPlex 2017
Set type: proteins that physically interact with the named protein or belong to its complex
Resource: http://bioplex.hms.harvard.edu/

Genes (36):
- SEMA4C (semaphorin 4C)
- EFNB3 (ephrin B3)
- NEK3 (NIMA related kinase 3)
- ULBP3 (UL16 binding protein 3)
- OCLN (occludin)
- ULBP1 (UL16 binding protein 1)
- EFNB1 (ephrin B1)
- PTPN2 (protein tyrosine phosphatase non-receptor type 2)
- PTPRS (protein tyrosine phosphatase receptor type S)
- DAG1 (dystroglycan 1)
- RYK (receptor like tyrosine kinase)
- PODXL2 (podocalyxin like 2)
- FGFRL1 (fibroblast growth factor receptor like 1)
- COMMD3 (COMM domain containing 3)
- HBD (hemoglobin subunit delta)
- HBA2 (hemoglobin subunit alpha 2)
- NME4 (NME/NM23 nucleoside diphosphate kinase 4)
- SLC39A3 (solute carrier family 39 member 3)
- TOR1B (torsin family 1 member B)
- SMOC1 (SPARC related modular calcium binding 1)
- MFSD8 (major facilitator superfamily domain containing 8)
- CYB5D2 (cytochrome b5 domain containing 2)
- CDON (cell adhesion associated, oncogene regulated)
- RAB39B (RAB39B, member RAS oncogene family)
- DCBLD1 (discoidin, CUB and LCCL domain containing 1)
- ARRB2 (arrestin beta 2)
- TAMM41 (TAM41 mitochondrial translocator assembly and maintenance homolog)
- GATB (glutamyl-tRNA amidotransferase subunit B)
- TNFSF9 (TNF superfamily member 9)
- ULBP2 (UL16 binding protein 2)
- ADGRE5 (adhesion G protein-coupled receptor E5)
- ATR (ATR checkpoint kinase)
- DHRS13 (dehydrogenase/reductase 13)
- F5 (coagulation factor V)
- SLC26A6 (solute carrier family 26 member 6)
- CYP2S1 (cytochrome P450 family 2 subfamily S member 1)
